Transient neonatal diabetes mellitus
Homo sapiens, Orphanet rare diseases and associated genes

Transient neonatal diabetes mellitus (TNDM) is a genetically heterogeneous form of neonatal diabetes (NDM) characterized by hyperglycemia presenting in the neonatal period that remits during infancy but recurs in later life in most patients.

Identifier: ORPHA:99886
Parent terms: is a Neonatal diabetes mellitus; is a Imprinting disorders

Associated genes (5):
- KCNJ11 (potassium inwardly rectifying channel subfamily J member 11): disease-causing germline mutation(s), PMID:21844708 PMID:22498247 PMID:21352428
- PLAGL1 (PLAG1 like zinc finger 1): disease-causing germline mutation(s), PMID:20301706 PMID:21844708 PMID:20803656
- ABCC8 (ATP binding cassette subfamily C member 8): disease-causing germline mutation(s), PMID:21844708 PMID:22498247 PMID:21738553
- ZFP57 (ZFP57 zinc finger protein): disease-causing germline mutation(s), PMID:20301706 PMID:22498247 PMID:23150280
- HYMAI (hydatidiform mole associated and imprinted): disease-causing germline mutation(s), PMID:20301706 PMID:21844708 PMID:20803656
